microRNA set: GO0043473 pigmentation
Species: Mus musculus
Database: miEAA, miRWalk GO mature

microRNAs (27):
mmu-let-7c-5p mmu-miR-103-3p mmu-miR-124-3p mmu-miR-128-3p mmu-miR-136-5p mmu-miR-137-3p mmu-miR-149-5p mmu-miR-15a-5p mmu-miR-17-5p mmu-miR-181a-5p mmu-miR-221-3p mmu-miR-222-3p mmu-miR-223-3p mmu-miR-24-3p mmu-miR-297a-5p mmu-miR-301b-3p mmu-miR-324-3p mmu-miR-340-5p mmu-miR-34b-5p mmu-miR-362-5p mmu-miR-449a-5p mmu-miR-451a mmu-miR-494-3p mmu-miR-541-5p mmu-miR-709
mmu-miR-758-3p mmu-miR-9-5p
